cd3zeta
Homo sapiens, Harmonizome dataset GeneRIF Biological Term Annotations

Set type: biological term
Association: gene-biological term associations from literature-supported statements describing functions of genes
Measurement: association by literature curation

Genes (15):
- FCGR2A (Fc gamma receptor IIa)
- SRSF1 (serine and arginine rich splicing factor 1)
- ELF1 (E74 like ETS transcription factor 1)
- ELAVL1 (ELAV like RNA binding protein 1)
- NFKB1 (nuclear factor kappa B subunit 1)
- SH2D1A (SH2 domain containing 1A)
- CD247 (CD247 molecule)
- CD3E (CD3 epsilon subunit of T-cell receptor complex)
- LAT (linker for activation of T cells)
- LCK (LCK proto-oncogene, Src family tyrosine kinase)
- STAT3 (signal transducer and activator of transcription 3)
- RELA (RELA proto-oncogene, NF-kB subunit)
- JAK3 (Janus kinase 3)
- ZAP70 (zeta chain of T cell receptor associated protein kinase 70)
- CD46 (CD46 molecule)
